Organism: Homo sapiens
Source: Harmonizome dataset GO Cellular Component Annotations 2023
Set type: cellular component
Association: gene-cellular component associations from curated gene annotations
Measurement: association by literature curation

Genes (8):
POP1, POP4, POP5, POP7, RPP25, RPP25L, RPP30, RPP40

Set: ribonuclease MRP complex
A ribonucleoprotein complex that contains an RNA molecule of the snoRNA family, and cleaves the rRNA precursor as part of rRNA transcript processing. It also has other roles: In S. cerevisiae it is involved in cell cycle-regulated degradation of daughter cell-specific mRNAs, while in mammalian cells it also enters the mitochondria and processes RNAs to create RNA primers for DNA replication. (Gene Ontology, GO_0000172)
Link: http://amigo.geneontology.org/amigo/term/GO:0000172
